# pyruvate catabolic process (GO:0042867)

Organism: Rattus norvegicus
Source: miEAA, GO Annotations indirect mature

microRNAs (1):
rno-miR-378a-3p
